# hereditary spastic paraplegia 70

Organism: Homo sapiens
Source: Rat Genome Database disease ontology annotations
Evidence codes: IAGP association of genotype and phenotype

A hereditary spastic paraplegia characterized by infantile onset of motor delay and difficulties walking due to spasticity of the lower limbs that has material basis in compound heterozygous mutation in the MARS1 gene on chromosome 12q13.3.

Genes annotated directly (1):
- MARS1 (methionyl-tRNA synthetase 1): IAGP from ClinVar; IAGP from OMIM; IAGP from ClinVar PMID:25741868

Identifier: DOID:0070454
Synonyms: autosomal recessive spastic paraplegia 70; SPG70
Parent terms: is a autosomal recessive disease; is a hereditary spastic paraplegia
